Compounds and their targets, DGIdb
Organism: Homo sapiens

IMETELSTAT: TERT (inhibitor; ChEMBL, TALC, TTD, TdgClinicalTrial); TERC (TdgClinicalTrial)
SODIUM METAARSENITE: TERT (inhibitor; TALC, TTD)
ELTANEXOR: TET2 (JAX-CKB); XPO1 (inhibitor; GuideToPharmacology)
PF-06763809: TF (TTD)
ADEMETIONINE: TF (TTD)
EP-2167: TF (TTD)
TRANSFERRIN RECEPTOR-TARGETED ANTI-RRM2 SIRNA CALAA-01: TF (TTD); RRM2 (TTD)
AG-013: TFF1 (TTD)
VT-111: TFF2 (TTD)
VT-111a: TFF2 (TTD)
SIVELESTAT SODIUM: TFF2 (TTD); ELANE (TTD)
CAMOSTAT: TFF2 (TTD); TMPRSS2 (inhibitor; GuideToPharmacology); PRSS1 (inhibitor; GuideToPharmacology)
CREMOPHOR: TFPI (NCI)
ARC-19499: TFPI (TTD)
TIFACOGIN: TFPI (TTD)
BAY-1093884: TFPI (inhibitor; ChEMBL)
MARSTACIMAB: TFPI (inhibitor; ChEMBL)
ANDEXANET ALFA: TFPI (inhibitor; ChEMBL); F10 (TTD)
CONCIZUMAB: TFPI (inhibitor; ChEMBL, TTD)
PABINAFUSP ALFA: TFRC (antibody, binder; ChEMBL, GuideToPharmacology); TFR2 (binder; ChEMBL)
LEPUNAFUSP ALFA: TFRC (antibody; GuideToPharmacology)
A27.15: TFRC (inhibitor; ChEMBL)
E2.3: TFRC (inhibitor; ChEMBL); TFR2 (inhibitor; ChEMBL)
TECHNETIUM TC 99M SESTAMIBI: TG (NCI)
FEPIXNEBART: TGFA (inhibitor; ChEMBL, TTD); EREG (inhibitor; ChEMBL, TTD)
IDOXURIDINE: TGFB1 (NCI)
SILYMARIN: TGFB1 (NCI); ABCG2 (NCI); ALOX5 (TTD)
SANDOSTATIN: TGFB1 (NCI); IGFBP1 (NCI)
NISEVOKITUG: TGFB1 (TTD)
DISITERTIDE: TGFB1 (TTD)
AP12009: TGFB2 (TTD)
TRABEDERSEN: TGFB2 (TdgClinicalTrial)
FRESOLIMUMAB: TGFB2 (inhibitor; ChEMBL); TGFB3 (inhibitor; ChEMBL); TGFB1 (antibody, inhibitor; ChEMBL, TALC)
LERDELIMUMAB: TGFB2 (inhibitor; ChEMBL, TdgClinicalTrial)
BELAGENPUMATUCEL-L: TGFB2 (vaccine; TALC, TdgClinicalTrial)
AVOTERMIN: TGFB3 (TTD)
TGFBETA INHIBITOR LY3200882: TGFBR1 (TTD)
P-2745: TGFBR1 (TTD)
METELIMUMAB: TGFBR1 (TTD); TGFB1 (inhibitor; ChEMBL)
LY-2382770: TGFBR1 (TTD); TGFB1 (inhibitor; ChEMBL)
